Organism: Homo sapiens
Source: Probes & Drugs

Targets (12):
- ALDH1A1 (aldehyde dehydrogenase 1 family member A1): biochemical pActivity 4.55
- CASP1 (caspase 1): biochemical pActivity 5.4
- CASP7 (caspase 7): biochemical pActivity 5.3
- GAA (alpha glucosidase): biochemical pActivity 4.6
- GLA (galactosidase alpha): biochemical pActivity 4.45
- HPGD (15-hydroxyprostaglandin dehydrogenase): biochemical pActivity 4.55
- HSD17B10 (hydroxysteroid 17-beta dehydrogenase 10): biochemical pActivity 4.6
- KDM4E (lysine demethylase 4E): biochemical pActivity 4.5
- LEF: biochemical pActivity 4.9
- MEX-5: biochemical pActivity 4.91
- POS-1: biochemical pActivity 4.77
- SMN1 (survival of motor neuron 1, telomeric): biochemical pActivity 8.05

Compound: WAY-322785
